developmental and epileptic encephalopathy 11
Xenopus laevis, Alliance of Genome Resources disease annotations

A developmental and epileptic encephalopathy characterized by infantile onset of refractory seizures, delayed neurologic development, and persistent neurologic abnormalities that has material basis in heterozygous mutation in the SCN2A gene on chromosome 2q24.

Identifier: DOID:0080421
Synonyms: DEE11; early infantile epileptic encephalopathy 11; EIEE11; SCN2A-RELATED GENERALIZED EPILEPSY WITH FEBRILE SEIZURES PLUS
Parent terms: is a early infantile epileptic encephalopathy; is a autosomal dominant disease; is a developmental and epileptic encephalopathy
Evidence codes: IEA electronic annotation

Associated genes (1):
- scn2a.L (sodium channel, voltage gated, type II alpha subunit L homeolog): implicated via orthology, IEA based on SCN2A (Hsa)
